PMC4536022 F2
Homo sapiens, Enrichr library PFOCR Pathways 2023

Study: PMC4536022
Set type: genes read from a pathway figure of a published paper
Resource: https://pfocr.wikipathways.org/

Genes (21):
CCNA2, CCNB1, CCNB1-PS, CCND1, CCND2, CDC25A, CDC6, CDK1, CDK6, CDT1, CHEK1, CREB1, CSNK2A2, ELF4, MCM4, MKI67, MYBL2, ODC1, PLK1, SLBP, TRIM28
